# tissue regeneration

Organism: Mus musculus
Source: Gene Ontology annotations
Aspect: biological process
Evidence codes: IBA biological aspect of ancestor; IEA electronic annotation; IMP mutant phenotype; ISO sequence orthology; ISS sequence or structural similarity

The regrowth of lost or destroyed tissues.

Genes annotated directly (11):
- Apod (apolipoprotein D): involved in, IEA; ISS
- Cdkn1a (cyclin dependent kinase inhibitor 1A): involved in, IMP PMID:20231440
- Cpq (carboxypeptidase Q): involved in, ISS; IEA
- Fbxw10 (F-box and WD-40 domain protein 10): acts upstream of or within, IMP PMID:31400758
- Gap43 (growth associated protein 43): involved in, IBA; IEA
- Igsf10 (immunoglobulin superfamily, member 10): involved in, ISO
- Lgr6 (leucine-rich repeat-containing G protein-coupled receptor 6): acts upstream of or within, IMP (occurs in digit epithelium) PMID:26460010; IMP (occurs in limb digit) PMID:26460010; IMP (occurs in nail) PMID:26460010
- Mdk (midkine): involved in, IMP PMID:15482347; IEA
- Mustn1 (musculoskeletal, embryonic nuclear protein 1): involved in, IEA; ISO
- Plg (plasminogen): acts upstream of or within, IMP (occurs in skeletal musculature) PMID:11929773
- Ptn (pleiotrophin): involved in, IMP PMID:15482347; IEA

Genes annotated directly: involved in, IEA (8):
- Apoa5 (apolipoprotein A-V)
- Ccnb1 (cyclin B1)
- Fgf10 (fibroblast growth factor 10)
- Igfbp1 (insulin-like growth factor binding protein 1)
- Ninj1 (ninjurin 1)
- Ninj2 (ninjurin 2)
- Notch1 (notch 1)
- Ptpn12 (protein tyrosine phosphatase, non-receptor type 12)

Further genes annotated to more specific terms (62):
Hdgfl2, Cflar, Ascl3, Bcl9, Kpna1, Mstn, Myf6, Dag1, Anxa1, Klf5, Abcc1, B4galnt2, Large1, Pax7, Dmd, Mir682, Fkrp, Ptgfrn, Gata4, Tmem182, Myod1, Erbb4, Igf1, Yap1, Sox15,
Abcb1b, Gpx1, Nfix, Ccn3, Mymx, Col6a1, Xirp1, Ifrd1, Bin3, Fzd9, Selenon, Ezh2, Wnt7a, Akirin1, Plau, Tarbp2, Abcg2, Mir489, Mymk, Fzd7, Gnat1, Dysf, Abcb1a, Gja1, Snhg15,
Mcub, Tmem18, Dicer1, Wnt10b, Postn, Mapk14, Cd9, Synb, Cd81, 9630013A20Rik, Vps54, Gnat2

Identifier: GO:0042246
Parent terms: is a regeneration; is a developmental growth; is a animal gross anatomical part developmental process
Child terms with annotated genes: skeletal muscle tissue regeneration (46); cardiac muscle tissue regeneration (4); neural tissue regeneration (8); epithelium regeneration (1); bone regeneration (5)
